abnormal granulosa cell morphology
Mus musculus (genes given as human orthologs), Harmonizome dataset MPO Gene-Phenotype Associations

any structural anomaly of a supporting cell for the developing female gamete in the ovary of mammals; granulosa cells form a single layer around the mammalian oocyte in the primordial ovarian follicle and advance to form a multilayered cumulus oophorus surrounding the ovum in the Graafian follicle (Mammalian Phenotype Ontology, MP_0008868)

Link: http://www.informatics.jax.org/searches/Phat.cgi?id=MP:0008868
Set type: phenotype
Association: gene-phenotype associations from phenotyping studies of knockout mice
Measurement: association by various assays depending on phenotype

Genes (20):
PTX3, ZP2, CLPP, ESR2, CEBPB, FADS2, ZP1, NPC1, GJA1, CASP3, CCDC169-SOHLH2, NTRK2, ESR1, CSF1, PTGS2, CYP19A1, CDKN1B, TBPL2, ZP3, FSHR
